L-methionine cycle
Xenopus laevis, Gene Ontology annotations

A cyclic series of interconversions involving S-adenosyl-L-homocysteine, L-homocysteine, L-methionine and S-adenosyl-L-methionine (SAM). Couples utilization of the methyl group of SAM with recycling of the homocysteinyl group and regeneration of L-methionine.

Identifier: GO:0033353
Synonyms: activated methyl cycle; S-adenosylmethionine cycle; SAM cycle
Parent terms: is a L-methionine metabolic process; is a modified amino acid metabolic process; is a purine ribonucleoside metabolic process; is a S-adenosylmethionine metabolic process; is a homocysteine metabolic process
Aspect: biological process
Evidence codes: ISS sequence or structural similarity

Genes annotated directly (2):
- adi1.L (acireductone dioxygenase 1 L homeolog): acts upstream of or within, ISS
- apip.S (APAF1 interacting protein S homeolog): acts upstream of or within, ISS
